PRKCD (Homo sapiens): relations recorded in curated interaction databases

PRKCD interacts with ABL1 (IntAct) [PMID 16631755]; ACTA1 (HPRD) [PMID 11415434]; ACTA2 (HPRD) [PMID 10628374]; ACTB (HPRD) [PMID 11415434]; ACTBL2 (IntAct/BioGRID) [PMID 26496610]; ADAM9 (BioGRID/HPRD) [PMID 9857183]; ADCY7 (HPRD) [PMID 12454008]; ADD1 (HPRD) [PMID 8810272]; ADD2 (HPRD) [PMID 9679146]; ADRA2A (HPRD) [PMID 11732925]; ADRB2 (HPRD) [PMID 1848190]; AFAP1 (BioGRID/HPRD) [PMID 12134071]; AKAP1 (BioGRID) [PMID 34079125]; AKT3 (HPRD) [PMID 12162751]; APP (IntAct/BioGRID) [PMID 21832049, 32814053]; ARHGEF16 (BioGRID) [PMID 35831314]; ART3 (BioGRID) [PMID 20395553]; ATG7 (BioGRID) [PMID 30589566, 30690837]; ATP2A1 (BioGRID) [PMID 34079125]; BCLAF1 (IntAct) [PMID 17938203]; BDKRB2 (HPRD) [PMID 11517230]; BEX4 (BioGRID) [PMID 33961781]; BIRC3 (BioGRID) [PMID 30948266]; BLVRA (BioGRID) [PMID 35831314]; BUD13 (IntAct/BioGRID) [PMID 26496610].
PRKCD interacts with C1QBP (IntAct/BioGRID/HPRD) [PMID 10831594]; CARD11 (IntAct/BioGRID) [PMID 22528498]; CCDC6 (BioGRID) [PMID 36736316]; CD34 (HPRD) [PMID 1694174]; CDCP1 (BIND/IntAct/HPRD) [PMID 15851033, 21725358]; CHAT (HPRD) [PMID 15381704]; CHD9 (IntAct/BioGRID) [PMID 26496610]; CHUK (BioGRID) [PMID 10022904]; CLU (BIND) [PMID 12805378]; CNGB3 (BIND) [PMID 12805378]; CNP (HPRD) [PMID 10646504]; CREBBP (HPRD) [PMID 11463380]; CWC15 (IntAct/BioGRID) [PMID 26496610]; CYTH1 (HPRD) [PMID 11438522]; DAB2 (BioGRID/HPRD) [PMID 10542228]; DARS1 (BioGRID) [PMID 35831314]; DHX16 (IntAct/BioGRID) [PMID 26496610]; DIABLO (IntAct/BioGRID) [PMID 22465666]; DUX3 (BioGRID) [PMID 33961781]; DYNC1H1 (BioGRID) [PMID 20395553]; EBAG9 (BIND) [PMID 12805378]; EBI3 (BioGRID) [PMID 33961781]; EEF1A1 (HPRD) [PMID 7890750]; EGFR (HPRD) [PMID 2987962]; EIF2S1 (HPRD) [PMID 11555640].
PRKCD interacts with ELAVL1 (BioGRID) [PMID 17392515, 18285462, 20086103, 21310943]; ENPP2 (BIND) [PMID 12805378]; EP300 (BioGRID/HPRD) [PMID 11020388, 12379484]; ERGIC1 (BioGRID) [PMID 34079125]; ESRRA (HPRD) [PMID 16024613]; EXT1 (BIND) [PMID 12805378]; FAS (BioGRID) [PMID 34917906]; FGFR1 (BIND) [PMID 12805378]; FLI1 (BioGRID) [PMID 19158279]; FLOT2 (IntAct) [PMID 22056876]; FOXC1 (BioGRID) [PMID 34551306]; FSCN1 (HPRD) [PMID 8999969]; FXR1 (IntAct/BioGRID) [PMID 26496610, 29395067]; FYN (IntAct/BioGRID/HPRD) [PMID 8621384, 10383400, 12721299, 25241761]; GABRA1 (BioGRID/HPRD) [PMID 12091471]; GAP43 (IntAct/HPRD) [PMID 9139733]; GGA1 (BioGRID) [PMID 35831314]; GNA12 (BioGRID) [PMID 8824244]; GNA13 (BioGRID/HPRD) [PMID 8824244]; GNAQ (IntAct) [PMID 22056876]; GNAZ (HPRD) [PMID 8429024]; GRK2 (HPRD) [PMID 11042191]; GRM5 (IntAct/BioGRID/HPRD) [PMID 15894802, 25241761]; GSK3A (BioGRID/HPRD) [PMID 11035810, 11884598]; GSK3B (BIND) [PMID 15824731].
PRKCD interacts with GTF2E2 (BIND) [PMID 12805378]; H1-1 (BioGRID) [PMID 12056906, 16314418]; H1-5 (BioGRID) [PMID 11839738, 15978696]; H2BC12 (IntAct) [PMID 26496610]; H2BC12L (BioGRID) [PMID 26496610]; HABP4 (HPRD) [PMID 14699138]; HARS2 (BioGRID) [PMID 35831314]; HDAC5 (BioGRID) [PMID 21146494]; HERPUD1 (BIND) [PMID 12805378]; HEY1 (BIND) [PMID 12805378]; HMGCS1 (BioGRID) [PMID 19953087]; HNRNPK (HPRD) [PMID 10329716]; HSP90AA1 (BioGRID/HPRD) [PMID 19356729, 20395553]; HSPA4 (BioGRID) [PMID 20395553]; HSPB1 (BioGRID) [PMID 15731106, 35831314]; IBTK (BioGRID) [PMID 21482705]; IDE (BioGRID) [PMID 35831314]; IGF1R (BIND/HPRD) [PMID 11884618]; IKBKB (BioGRID) [PMID 10022904]; IL32 (IntAct/BioGRID) [PMID 23814099, 24396867, 24996056, 25178676, 29050245]; IL6ST (BIND/BioGRID/HPRD) [PMID 12361954]; INPP5D (BioGRID) [PMID 12024011]; INSR (BioGRID/HPRD) [PMID 11266508, 12031982]; INSRR (BioGRID) [PMID 33961781]; IRAK1 (BioGRID) [PMID 21804018].
PRKCD interacts with IRS1 (BioGRID/HPRD) [PMID 12031982, 15516986]; ITGA6 (HPRD) [PMID 11389095]; ITGB2 (BioGRID/HPRD) [PMID 11700305]; ITGB4 (HPRD) [PMID 11389095]; ITGB7 (HPRD) [PMID 12682249]; ITPR1 (BioGRID) [PMID 20395553]; KCNE3 (BioGRID) [PMID 33961781]; KCNJ1 (HPRD) [PMID 8621594]; KCNJ4 (HPRD) [PMID 10206975]; KCTD9 (BioGRID) [PMID 35831314]; KLF4 (BioGRID) [PMID 22282354]; KLF5 (HPRD) [PMID 12682370]; LAMP1 (BioGRID) [PMID 34079125]; LAMP2 (BioGRID) [PMID 34079125]; LCK (HPRD) [PMID 11381116]; LMNB1 (HPRD) [PMID 11901153]; LMNB2 (HPRD) [PMID 1939065]; LYN (HPRD) [PMID 10945993]; LYSMD2 (IntAct/BioGRID) [PMID 26496610]; MACF1 (BioGRID) [PMID 20395553]; MALT1 (IntAct/BioGRID) [PMID 22528498]; MAPK1 (BioGRID/HPRD) [PMID 12759139, 35831314]; MAPK3 (HPRD) [PMID 12759139]; MAPT (HPRD) [PMID 9771888]; MBP (BIND/BioGRID/HPRD) [PMID 10383403, 11964256, 12097319].
PRKCD interacts with MCM7 (IntAct) [PMID 23764002]; MED17 (BioGRID) [PMID 33961781]; MEP1B (HPRD) [PMID 12941954]; MS4A2 (HPRD) [PMID 19356729]; MTCH1 (BioGRID) [PMID 32877691]; MTOR (BioGRID) [PMID 10698949]; MTUS1 (BIND) [PMID 12805378]; MUC1 (BioGRID/HPRD) [PMID 11877440]; MYC (BIND/BioGRID) [PMID 12805378, 29467282]; NCF1 (IntAct/BioGRID/HPRD) [PMID 11145703, 12056906, 17069809, 19801500]; NCF2 (IntAct) [PMID 15591124]; NCF4 (HPRD) [PMID 9804763]; NEUROG1 (BioGRID) [PMID 26496610]; NFE2L2 (HPRD) [PMID 12198130]; NGEF (IntAct/BioGRID) [PMID 28514442, 33961781]; NHLRC2 (BioGRID) [PMID 30397336]; NOTCH1 (BioGRID) [PMID 24662486]; NRAS (BioGRID) [PMID 35831314]; NUMB (HPRD) [PMID 17203073]; OPALIN (BioGRID) [PMID 33961781]; OPRD1 (HPRD) [PMID 11085981]; PAK1 (HPRD) [PMID 16033904]; PBK (BIND) [PMID 12805378]; PDP1 (BioGRID/HPRD) [PMID 11577086]; PDP2 (BioGRID/HPRD) [PMID 11577086].
PRKCD interacts with PDPK1 (BIND/BioGRID/HPRD) [PMID 11781095]; PEBP1 (BIND/HPRD) [PMID 14654844]; PENK (BIND) [PMID 12805378]; PHB1 (BioGRID) [PMID 19725029]; PIK3CA (HPRD) [PMID 11676480]; PIK3CB (BioGRID/HPRD) [PMID 11676480]; PLCB1 (HPRD) [PMID 11278470]; PLD2 (BioGRID/HPRD) [PMID 11744693]; PLEC (HPRD) [PMID 14966116]; PLEKHA4 (BioGRID) [PMID 31091453]; PLS3 (BioGRID) [PMID 35831314]; PLSCR1 (HPRD) [PMID 10770950]; PLSCR3 (BioGRID/HPRD) [PMID 12649167]; POT1 (BioGRID) [PMID 35271311]; PPARA (HPRD) [PMID 16042408]; PPM1A (HPRD) [PMID 11959144]; PPP1CA (HPRD) [PMID 11959144]; PPP2CA (BioGRID/HPRD) [PMID 11959144]; PPP2R5C (HPRD) [PMID 11959144]; PPRC1 (IntAct/BioGRID) [PMID 26496610]; PRKCA (IntAct/BioGRID) [PMID 32707033]; PRKCB (IntAct/DIP/BioGRID) [PMID 23371553, 23455922, 32707033]; PRKCQ (IntAct/BioGRID) [PMID 23455922, 32707033]; PRKCZ (HPRD) [PMID 11381116]; PRKDC (IntAct/HPRD) [PMID 9774685, 16611985].
PRKCD interacts with PRKN (BioGRID) [PMID 35256949, 35509820]; PRMT5 (HPRD) [PMID 10948194]; PRP4K (IntAct/BioGRID) [PMID 26496610]; PSCA (BIND) [PMID 12805378]; PSME3IP1 (IntAct/BioGRID) [PMID 26496610]; PTGES3 (BioGRID) [PMID 26344197]; PTK2B (BioGRID/HPRD) [PMID 11352632]; PTOV1 (BioGRID) [PMID 34654719]; PTPN22 (IntAct/DIP/HPRD) [PMID 18056643]; PTPN6 (BioGRID/HPRD) [PMID 11723252]; PTPRA (HPRD) [PMID 11676480]; PVT1 (BIND) [PMID 12805378]; PYGB (BioGRID) [PMID 35831314]; RAC1 (HPRD) [PMID 19356729]; RACK1 (BIND/HPRD) [PMID 11884618, 14966116]; RAF1 (HPRD) [PMID 11171046]; RANBP10 (BioGRID) [PMID 20395553]; RANBP9 (BioGRID) [PMID 20395553]; RARA (IntAct) [PMID 22056876]; RASGRP3 (BioGRID/HPRD) [PMID 15213298]; RHOA (BioGRID) [PMID 31871319]; RHOB (BioGRID) [PMID 34079125]; RHOC (BioGRID) [PMID 31871319]; RIPK4 (IntAct/DIP/BioGRID) [PMID 10948194, 23371553, 26972000]; RMC1 (IntAct/BioGRID) [PMID 33144569].
PRKCD interacts with ROCK2 (IntAct) [PMID 22056876]; RPL37A (IntAct/BioGRID) [PMID 26496610]; RPN2 (BioGRID) [PMID 36168628]; RRM2B (BIND) [PMID 12805378]; RUNX2 (HPRD) [PMID 16421932]; SCARA5 (BIND) [PMID 12805378]; SDC4 (HPRD) [PMID 11916978]; SEC61B (BioGRID) [PMID 34079125]; SEC62 (BioGRID) [PMID 34079125]; SERBP1 (BioGRID) [PMID 33961781]; SHC1 (IntAct/BioGRID/HPRD) [PMID 12024011, 17956904, 19380743, 31980649]; SNCA (BioGRID) [PMID 15978696]; SNRNP27 (BioGRID) [PMID 26496610]; SNX1 (BioGRID) [PMID 35831314]; SOS1 (BioGRID) [PMID 35831314]; SOX2 (BioGRID) [PMID 34732716]; SP1 (BioGRID) [PMID 19169273, 21159880, 22496486]; SPRY2 (BioGRID) [PMID 19458088]; SQSTM1 (BioGRID) [PMID 20974803, 28846113]; SRC (IntAct/HPRD) [PMID 15337529, 15851033]; STAR (BIND) [PMID 12805378]; STAT1 (BioGRID/HPRD) [PMID 7543024, 11839738, 12807916, 12817007, 15322115, 19553685]; STAT3 (BIND/BioGRID/HPRD) [PMID 10446219, 11335711, 11350938]; STAU1 (BioGRID) [PMID 30948266]; TAGLN (HPRD) [PMID 11053353].
PRKCD interacts with THOP1 (BioGRID) [PMID 35831314]; TIAM1 (BioGRID/HPRD) [PMID 10212259]; TIPARP (BioGRID) [PMID 35439318]; TKT (IntAct/BioGRID) [PMID 26496610]; TLR9 (BioGRID) [PMID 30277474]; TNFRSF10B (BIND) [PMID 12805378]; TNFRSF1A (BioGRID) [PMID 11078718, 19150425]; TOM1L1 (BioGRID) [PMID 35831314]; TOP2A (IntAct) [PMID 16611985]; TOP2B (IntAct) [PMID 16611985]; TP53 (IntAct/BioGRID) [PMID 16314418, 16377624]; TP53INP1 (BIND/IntAct) [PMID 12805378, 16377624]; TP63 (IntAct) [PMID 26112605]; TP73 (BioGRID) [PMID 12097319, 15723830]; TRAF6 (IntAct/BioGRID) [PMID 22528498]; TRAPPC13 (IntAct/BioGRID) [PMID 26496610]; TRIM41 (BioGRID) [PMID 17893151]; TRIM55 (BIND) [PMID 12805378]; TRIM67 (BioGRID) [PMID 36215168]; TRO (IntAct/BioGRID) [PMID 21191175]; VCP (BioGRID) [PMID 20395553]; VHL (BioGRID) [PMID 16669786, 29050245]; VPS29 (IntAct) [PMID 32814053]; WDR4 (BioGRID) [PMID 35831314]; YWHAB (HPRD) [PMID 16024783].
PRKCD interacts with YWHAG (BioGRID/HPRD) [PMID 10433554]; YWHAZ (BioGRID/HPRD) [PMID 9705322, 11950841]; ZBTB2 (BioGRID) [PMID 33961781]; ZFAT (BIND) [PMID 12805378]; ZNF131 (IntAct/BioGRID) [PMID 26496610].
PRKCD is in a complex with BLVRA (CORUM) [PMID 22065579]; CDCP1 (CORUM) [PMID 15851033]; IL6ST (CORUM) [PMID 12361954]; MAPK1 (CORUM) [PMID 22065579]; SRC (CORUM) [PMID 15851033]; STAT3 (CORUM) [PMID 12361954].